ADFL(WBbt:0004003)
Caenorhabditis elegans, WormEnrichr library Anatomic Associations WormBase 2018

Set type: genes associated with an anatomical structure

Genes (75):
- cho-1 (High-affinity choline transporter 1)
- ceh-19 (Homeobox protein ceh-19)
- osm-9 (Ion transport domain-containing protein)
- pnc-1 (nicotinamidase)
- npr-2 (G-protein coupled receptors family 1 profile domain-containing protein)
- dyf-11 (TRAF3-interacting protein 1)
- lin-11 (Protein lin-11)
- nphp-1 (Nephrocystin-1-like protein)
- inx-19 (Innexin-19)
- mab-3 (Protein male abnormal 3)
- lst-1 (Lateral signaling target 1 protein)
- elpc-1 (Elongator complex protein 1)
- mapk-15 (Mitogen-activated protein kinase 15)
- nlp-3 (Neuropeptide-Like Protein)
- csk-1 (Serine-threonine/tyrosine-protein kinase catalytic domain-containing protein;Tyrosine-protein kinase csk-1)
- tph-1 (Biopterin-dependent aromatic amino acid hydroxylase family profile domain-containing protein)
- tax-6 (Serine/threonine-protein phosphatase 2B catalytic subunit)
- aho-3 (Alpha/beta hydrolase domain-containing protein aho-3)
- npr-5 (G-protein coupled receptors family 1 profile domain-containing protein)
- tmc-1 (Transmembrane channel-like protein 1)
- ins-1 (Insulin-like peptide INSL5)
- R102.2 (DUF4440 domain-containing protein)
- gpa-10 (Guanine nucleotide-binding protein alpha-10 subunit)
- efn-2 (Ephrin RBD domain-containing protein)
- daf-2 (Insulin-like receptor subunit beta;Protein kinase domain-containing protein;receptor protein-tyrosine kinase)
- dop-6 (G-protein coupled receptors family 1 profile domain-containing protein)
- src-1 (Tyrosine protein-kinase src-1)
- unc-17 (Vesicular acetylcholine transporter unc-17)
- dkf-1 (Serine/threonine-protein kinase dkf-1)
- mod-5 (Transporter)
- kvs-1 (BTB domain-containing protein)
- ocr-2 (Ion transport domain-containing protein)
- mgl-3 (G-protein coupled receptors family 3 profile domain-containing protein)
- mps-2 (MiRP K channel accessory Subunit)
- dylt-1 (DYnein Light chain (Tctex type))
- ncs-1 (Neuronal calcium sensor 1)
- mps-3 (MiRP K channel accessory Subunit)
- glb-5 (Globin domain-containing protein)
- odr-8 (Ufm1-specific protease)
- odr-4 (Odorant response abnormal protein 4)
- ntr-1 (G-protein coupled receptors family 1 profile domain-containing protein;Nematocin receptor 1)
- osm-3 (Osmotic avoidance abnormal protein 3)
- C33A12.4 (TFIP11)
- flp-21 (GLGPRPLRF-amide)
- egl-43 (Zinc finger protein egl-43)
- egl-30 (Guanine nucleotide-binding protein subunit alpha)
- cat-1 (Major facilitator superfamily (MFS) profile domain-containing protein)
- che-7 (Innexin)
- dpy-14 (Nematode cuticle collagen N-terminal domain-containing protein)
- odr-3 (Guanine nucleotide-binding protein alpha-17 subunit)
- mps-1 (MiRP K channel accessory Subunit)
- trak-1 (HAP1 N-terminal domain-containing protein)
- tba-9 (Tubulin alpha chain)
- bas-1 (Aromatic-L-amino-acid decarboxylase)
- cank-26 (Cilia- and flagella-associated protein 157)
- cat-4 (GTP cyclohydrolase 1)
- Y55D5A.1 (Mediator complex subunit 8)
- snf-5 (Sodium-dependent transporter snf-5)
- lite-1 (High-energy light unresponsive protein 1)
- K07C11.10 (BBSome-interacting protein 1)
- nphp-4 (uncharacterized protein)
- qdpr-1 (Dihydropteridine reductase)
- nhr-67 (Nuclear hormone receptor family member nhr-67)
- gpa-13 (Guanine nucleotide-binding protein alpha-13 subunit)
- die-1 (C2H2-type domain-containing protein)
- nlp-7 (Neuropeptide-like protein 7)
- srh-142 (Serpentine Receptor, class H)
- syg-1 (Ig-like domain-containing protein;Synaptogenesis protein syg-1)
- ttx-7 (Inositol monophosphatase ttx-7)
- daf-25 (Dauer abnormal formation protein 25)
- dyf-3 (Clusterin-associated protein 1 homolog)
- nhr-36 (Nuclear hormone receptor E75)
- ins-7 (Insulin-like peptide 7;putative insulin-like peptide beta-type 4)
- ntr-2 (Nematocin receptor 2)
- elpc-3 (Elongator complex protein 3)
